# mitochondrial proton-transporting ATP synthase complex, catalytic core F(1) (GO:0000275)

Organism: Drosophila melanogaster
Source: FlyEnrichr library GO Cellular Component 2018
Set type: genes annotated to a Gene Ontology cellular component

Genes (9):
ATPsynbeta, ATPsynbetaL, ATPsynCF6, ATPsyndelta, ATPsynepsilonL, ATPsyngamma, ATPsynO, blw, sun
